carbohydrate derivative catabolic process
Homo sapiens, Harmonizome dataset GO Biological Process Annotations 2015

The chemical reactions and pathways resulting in the breakdown of carbohydrate derivative. (Gene Ontology, GO_1901136)

Link: http://amigo.geneontology.org/amigo/term/GO:1901136
Set type: biological process

Genes (179):
ABHD10, ABHD12, ADA, ADA2, ADAMTS12, ADAMTS9, AGRN, AGXT2, AHCY, AICDA, AMDHD2, AMPD3, APOBEC1, APOBEC2, APOBEC3C, APOBEC3F, APOBEC3G, APOBEC3H, ARSB, BCAN, BGN, CD44, CDA, CEMIP, CHI3L1,
CHI3L2, CHIA, CHID1, CHIT1, CHP1, CSPG4, CSPG5, CTBS, DCN, DERA, DPYD, DPYS, DUT, EDEM3, ENPP4, ENTPD4, FBXO2, FBXO6, FGF2, FMOD, FUCA1, FUCA2, G6PD, GALC, GALNS,
GALT, GBA1, GBA2, GBA3, GLA, GLB1, GLYR1, GM2A, GNPDA1, GNS, GPC1, GPC2, GPC3, GPC4, GPC5, GPC6, GPD1, GPD1L, GUSB, H6PD, HEXA, HEXB, HGSNAT, HIBADH, HINT1,
HMMR, HPRT1, HPSE, HPSE2, HSPG2, HYAL1, HYAL2, HYAL3, HYAL4, IDS, IDUA, ITPA, KERA, LUM, LYG1, LYG2, LYVE1, MANBA, MAPDA, MBD4, MGAT1, MLYCD, MPG, MTAP, MUTYH,
NAGA, NAGK, NAGLU, NCAN, NEU2, NEU3, NEU4, NGLY1, NPL, NT5C, NT5C1A, NT5C3A, NT5E, NT5M, NTHL1, NUDT1, NUDT15, NUDT16, NUDT18, NUDT7, NUDT9, OGA, OGG1, OGN, OMD,
OVGP1, PDE10A, PDE11A, PDE1A, PDE1B, PDE2A, PDE3A, PDE3B, PDE4A, PDE4B, PDE4C, PDE4D, PDE5A, PDE7A, PDE7B, PDE8A, PDE8B, PGD, PGLS, PGLYRP1, PGLYRP2, PGLYRP3, PGLYRP4, PGM2, PNLIPRP2,
PNP, PRELP, PRTFDC1, RENBP, RPE, RPEL1, RPIA, SAMHD1, SDC1, SDC2, SDC3, SDC4, SGSH, SLC9A1, SMUG1, SPACA3, STAB2, STT3B, TALDO1, TDG, TGFB1, TKT, TPI1, TYMP, UNG,
UPB1, UPP1, UPP2, VCAN
